FKBP2
Homo sapiens, miEAA, NPInter precursor

microRNAs (3):
- hsa-mir-320a
- hsa-mir-448
- hsa-mir-6838
